# Wernicke encephalopathy

Organism: Homo sapiens
Source: Rat Genome Database disease ontology annotations
Evidence codes: EXP inferred from experiment; ISO sequence orthology

A brain disease that is characterized by the presence of neurological symptoms of ophthalmoplegia, ataxia, and confusion caused by biochemical lesions of the central nervous system after exhaustion of B-vitamin reserves, in particular thiamine (vitamin B1).

Genes annotated directly (3):
- TKT (transketolase): EXP from CTD PMID:3762968
- FOS (Fos proto-oncogene, AP-1 transcription factor subunit): treatment, ISO PMID:8229066
- PTGS2 (prostaglandin-endoperoxide synthase 2): ISO PMID:18481165

Identifier: DOID:2384
Synonyms: Cerebral Beriberi; Encephalopathy, Wernickes; Gayet Wernicke Encephalopathy; Wernicke's Disease; Wernicke's Encephalopathy; Wernicke's Superior Hemorrhagic Polioencephalitis
Parent terms: is a thiamine deficiency disease; is a Alcohol-Related Disorders; is a Metabolic Brain Diseases
